Protein cereblon (CRBN)
Therapeutic Target Database, clinical trial target

Gene: CRBN
Synonyms: Protein cereblon
Function: Substrate recognition component of a DCX (DDB1-CUL4-X-box) E3 protein ligase complex that mediates the ubiquitination and subsequent proteasomal degradation of target proteins, such as MEIS2. Normal degradation of key regulatory proteins is required for normal limb outgrowth and expression of the fibroblast growth factor FGF8. May play a role in memory and learning by regulating the assembly and neuronal surface expression of large-conductance calcium-activated potassium channels in brain regions involved in memory and learning via its interaction with KCNT1. Binding of pomalidomide and other thalidomide-related drugs changes the substrate specificity of the human protein, leading to decreased degradation of MEIS2 and other target proteins and increased degradation of MYC, IRF4, IKZF1 and IKZF3.

Drugs by highest clinical status
Phase 2: CC-220 (inhibitor)
Phase 1: CC-122 (modulator)
